Organism: Homo sapiens
Source: Enrichr library BioPlex 2017
Set type: proteins that physically interact with the named protein or belong to its complex
Resource: http://bioplex.hms.harvard.edu/

Genes (11):
TXNIP, NPTX1, TRMT44, TUBB3, TUBB8, TUBB4A, TUBA4A, ISOC2, ZNG1A, LOXL2, HSPA5

Gene set: IL12RB1
